Human astrovirus 6 RNA-dependent RNA polymerase
Homo sapiens, Enrichr library Virus-Host PPI P-HIPSTer 2020

Set type: human proteins that interact, or are predicted to interact, with a virus or viral protein
Resource: http://phipster.org/

Genes (11):
APP, ELAVL1, GRB2, SFN, SUMO2, YWHAB, YWHAE, YWHAG, YWHAH, YWHAQ, YWHAZ
